# NSC-659162

Organism: Homo sapiens
Source: DGIdb

Targets (4):
- ALDH1A1 (aldehyde dehydrogenase 1 family member A1): DTC
- CYP2C19 (cytochrome P450 family 2 subfamily C member 19): DTC
- HPGD (15-hydroxyprostaglandin dehydrogenase): DTC
- HSD17B10 (hydroxysteroid 17-beta dehydrogenase 10): DTC
